Regulator (lncRNA or gene): LUNAR1 (leukemia-associated non-coding IGF1R activator RNA 1)
Species: Homo sapiens
Database: LncTarD

Positively regulated targets (1):
- IGF1 (insulin like growth factor 1): Colorectal cancer, cell growth(+);cell proliferation(+);cell migration(+);cell invasion(+); PMID 31882986

Negatively regulated targets (1):
- IGF1R (insulin like growth factor 1 receptor): T-cell acute lymphocytic leukemia, transcriptional regulation, Notch signaling pathway(+);cell growth(+); PMID 25083870
